# juxtaglomerular cell hyperplasia

Organism: Mus musculus
Source: Mouse Genome Informatics, Mammalian Phenotype annotations of single-gene genotypes

increased number of the specialized smooth muscle cells that synthesize, store, and secrete renin and are found in the wall of each afferent arteriole of a kidney glomerulus near its point of entry adjacent to a macula densa

Genes whose perturbation gives this phenotype (3):
- Wt1 (WT1 transcription factor): Wt1<tm1Mlh>/Wt1<+> PMID:18040647
- Agtr1a (angiotensin II receptor, type 1a): Agtr1a<tm1Tma>/Agtr1a<tm1Tma> PMID:8878439; Agtr1a<tm2Tma>/Agtr1a<tm2Tma> PMID:8878439
- Clcnkb (chloride channel, voltage-sensitive Kb): Clcnkb<tm1.1Doel>/Clcnkb<tm1.1Doel> PMID:27335120

Identifier: MP:0011301
Synonyms: hyperplastic juxtaglomerular cells; hyperplastic renal granular cells; J-G cell hyperplasia
Parent terms: is a abnormal juxtaglomerular cell morphology
